TNFAIP1 (Homo sapiens): relations recorded in curated interaction databases

TNFAIP1 interacts with ANLN (IntAct/BioGRID) [PMID 26496610]; APOE (IntAct) [PMID 32814053]; ARIH1 (IntAct/BioGRID) [PMID 27565346, 28514442, 33961781]; ARMC7 (IntAct/BioGRID) [PMID 25416956, 30886144, 32296183]; ARNT (BioGRID) [PMID 21988832]; ATXN1 (IntAct) [PMID 32814053]; BAG3 (BioGRID) [PMID 26186194, 33961781]; BMI1 (IntAct) [PMID 34316702]; BTBD9 (BioGRID) [PMID 32327643]; CAPN7 (IntAct/BioGRID) [PMID 25416956, 32296183]; CAPZA2 (IntAct/BioGRID) [PMID 26496610]; CARD9 (IntAct/BioGRID) [PMID 25416956]; CDC37 (IntAct/BioGRID) [PMID 32296183]; CLPSL1 (IntAct/BioGRID) [PMID 26186194, 28514442, 33961781]; COPE (BioGRID) [PMID 35271311]; COPZ1 (BioGRID) [PMID 35271311]; CSNK2B (BioGRID) [PMID 19851886, 31901862]; CUL3 (IntAct/BioGRID) [PMID 19782033, 21145461, 22810651, 25416956, 28514442, 33130828 and 3 more]; DAPP1 (IntAct/BioGRID) [PMID 25814554]; DCUN1D1 (IntAct/BioGRID) [PMID 21145461]; DVL2 (IntAct/BioGRID) [PMID 26496610]; EIF4B (BioGRID) [PMID 29228324]; EMC2 (IntAct/BioGRID) [PMID 26496610]; EPHA2 (HPRD) [PMID 7536959]; EPM2AIP1 (IntAct/BioGRID) [PMID 25416956].
TNFAIP1 interacts with EPN3 (BioGRID) [PMID 33961781]; EXOSC5 (IntAct/BioGRID) [PMID 25416956, 32296183]; FAF1 (BioGRID) [PMID 26389662, 28443643]; FLNC (IntAct/BioGRID) [PMID 26186194, 28514442]; FOS (IntAct) [PMID 32814053]; FXR1 (IntAct/BioGRID) [PMID 21653829]; FXR2 (IntAct/BioGRID) [PMID 21653829]; GATM (IntAct) [PMID 32814053]; GFAP (IntAct) [PMID 32814053]; GRB2 (IntAct) [PMID 32814053]; HAT1 (IntAct/BioGRID) [PMID 25416956]; HEXIM2 (IntAct/BioGRID) [PMID 32296183]; HNF4A (BIND) [PMID 14988562]; HSPA1L (BioGRID) [PMID 26186194, 33961781]; HTT (IntAct) [PMID 32814053]; JPH3 (IntAct) [PMID 32814053]; KCTD10 (IntAct/BioGRID) [PMID 22810651, 26186194, 28514442, 32296183, 32327643, 33961781]; KCTD13 (IntAct/BioGRID) [PMID 19615732, 21516116, 25416956, 26186194, 28514442, 32296183 and 2 more]; KDM1A (IntAct/BioGRID) [PMID 23455924]; KIF14 (BioGRID) [PMID 31586073]; LIMA1 (IntAct/BioGRID) [PMID 26496610]; LNX1 (IntAct/BioGRID) [PMID 32296183]; LSM3 (BioGRID) [PMID 33961781]; MAX (BIND) [PMID 12808131]; MTURN (BioGRID) [PMID 33961781].
TNFAIP1 interacts with MYC (BIND) [PMID 12808131]; MYH9 (IntAct/BioGRID) [PMID 26496610]; MYO18A (IntAct/BioGRID) [PMID 26496610]; NANOG (BioGRID) [PMID 30595535]; NRP1 (IntAct/BioGRID) [PMID 28514442, 33961781]; NTAQ1 (IntAct/BioGRID) [PMID 32296183]; NXF1 (IntAct/BioGRID) [PMID 22658674, 32296183]; PCNA (BioGRID) [PMID 19851886]; POLR1C (IntAct/BioGRID) [PMID 21988832, 25416956, 32296183]; PPP1CB (IntAct/BioGRID) [PMID 26496610]; PRKAG1 (IntAct/BioGRID) [PMID 32296183]; PSMA1 (IntAct/BioGRID) [PMID 25416956]; RBX1 (BioGRID) [PMID 32327643, 33961781]; RHOA (BioGRID) [PMID 19782033]; RHOB (IntAct/BioGRID) [PMID 19637314, 33159672]; RIN3 (BioGRID) [PMID 22810651]; RNF123 (BioGRID) [PMID 29676528]; SMARCA2 (IntAct/BioGRID) [PMID 21653829]; SMARCB1 (IntAct/BioGRID) [PMID 27229929]; SOD1 (IntAct) [PMID 32814053]; SRC (IntAct) [PMID 32814053]; STK16 (IntAct/BioGRID) [PMID 25416956]; SUV39H1 (IntAct/BioGRID) [PMID 23455924]; SVIL (BioGRID) [PMID 20309963]; SYNPO (IntAct/BioGRID) [PMID 26496610].
TNFAIP1 interacts with TEPSIN (IntAct/BioGRID) [PMID 26496610]; TRIM54 (IntAct/BioGRID) [PMID 31391242]; TUBB4A (BioGRID) [PMID 23912453]; UBC (IntAct) [PMID 26496610]; UBE2M (BioGRID) [PMID 28581483]; UBXN1 (IntAct/BioGRID) [PMID 26186194, 26389662, 28514442, 33961781]; UBXN7 (BioGRID) [PMID 26389662]; USP25 (IntAct/BioGRID) [PMID 28514442, 33961781]; XPO1 (BioGRID) [PMID 26673895]; YTHDC1 (BioGRID) [PMID 34048709]; ZDHHC17 (IntAct/BioGRID) [PMID 24705354]; ZMYND19 (IntAct/BioGRID) [PMID 21516116, 32296183].